# O-glycan processing

Organism: Homo sapiens
Source: Harmonizome dataset GO Biological Process Annotations 2023
Set type: biological process
Association: gene-biological process associations from curated gene annotations
Measurement: association by literature curation

The stepwise addition of carbohydrate or carbohydrate derivative residues to the initially added O-linked residue (usually GalNAc) to form a core O-glycan structure. (Gene Ontology, GO_0016266)

Genes (42):
A4GNT, B3GNT1, B3GNT2, B3GNT3, B3GNT4, B3GNT5, B3GNT7, B4GALT5, C1GALT1, C1GALT1C1, C1GALT1C1L, CHST4, GALNT1, GALNT10, GALNT11, GALNT12, GALNT13, GALNT14, GALNT2, GALNT3, GALNT4, GALNT5, GALNT6, GALNT7, GALNT8,
GALNT9, GCNT1, GCNT3, GCNT4, GXYLT1, GXYLT2, POFUT1, POMGNT1, QTGAL, ST3GAL1, ST3GAL2, ST3GAL3, ST3GAL4, ST6GAL1, ST6GALNAC2, ST6GALNAC4, XXYLT1

Link: http://amigo.geneontology.org/amigo/term/GO_0016266
